# protein tyrosine kinase collagen receptor activity

Organism: Xenopus laevis
Source: Gene Ontology annotations
Aspect: molecular function
Evidence codes: IEA electronic annotation

Combining with collagen and transmitting the signal from one side of the membrane to the other to initiate a change in cell activity by catalysis of the reaction: ATP + a protein-L-tyrosine = ADP + a protein-L-tyrosine phosphate.

Genes annotated directly (3):
- ddr2l.S (discoidin domain receptor tyrosine kinase 2 like S homeolog): enables, IEA
- ddr2.S (discoidin domain receptor tyrosine kinase 2 S homeolog): enables, IEA
- ddr2.L (discoidin domain receptor tyrosine kinase 2 L homeolog): enables, IEA

Identifier: GO:0038062
Synonyms: collagen RTK activity
Parent terms: is a transmembrane receptor protein tyrosine kinase activity; is a collagen receptor activity
